Oryza glaberrima: curated Gene Ontology annotations
Source: UniProt-GOA
Evidence codes: IC inferred by curator; IMP mutant phenotype; ISS sequence or structural similarity

amyloplast (cellular component, GO:0009501)
- WAXY (Granule-bound starch synthase 1, chloroplastic/amyloplastic): located in, ISS PMID:1685658

plastid (cellular component, GO:0009536)
- matK (Maturase): located in, ISS PMID:10588717

alpha-1,4-glucan glucosyltransferase (UDP-glucose donor) activity (molecular function, GO:0004373)
- WAXY: enables, ISS PMID:1685658

response to virus (biological process, GO:0009615)
- eif(iso)4g (Eukaryotic initiation factor iso-4F subunit p82): involved in, IMP PMID:16774645; involved in, IC PMID:16774645

starch metabolic process (biological process, GO:0005982)
- WAXY: involved in, ISS PMID:1685658

transport of virus in host, cell to cell (biological process, GO:0046740)
- eif(iso)4g: involved in, IMP PMID:16774645; involved in, IC PMID:16774645
